Transcription factor: ZNF705E (zinc finger protein 705E, pseudogene)
Species: Homo sapiens
Database: ChEA3 tissue library, heart
Content: genes co-expressed with the factor in samples of this tissue

Co-expressed genes (300):
RP11-6B6.3, OFD1P6Y, PTP4A1P6, TRGV1, LYPD8, IGKJ1, NUS1P2, TRGV2, ZP3RP, IMPA1P1, RP11-643G16.4, CSAG2, XXBAC-BPG32J3.20, DPPA2P4, SLC6A21P, RP11-23J9.6, TRIM26BP, RPS10P14, NBPF5P, BMS1P21, TP53TG3, RP11-119H12.5, SLC25A24P1, FAM187B2P, CTC-295J13.3,
TSGA13, TMEM238L, DRC11L, RP11-613H2.1, ZNF705A, IL36RN, AC000095.12, LY6D, IGHE, KRT6C, RP11-506B6.7, PFN1P3, CLDN34, CTD-2649C14.1, SCGB1A1, RP4-803A2.2, OR6M3P, AC018735.1, FAM91A3P, KRT8P47, MT1DP, IFNG, F11, FAM3D, RP11-403P17.5,
DEFB109B, SNX18P26, AC131097.4, AC138028.1, SPDYE18, ALDH3B2, UBE2L4, RP11-84A14.6, OR4N2, RP11-73B2.6, RP11-495P10.10, RP11-131M6.1, RP13-210D15.4, RP5-1059H15.1, DEFB109D, GPR79P, OR2A42, GOLGA8M, OR2A1, RP11-74M13.5, ALDH3A1, RNASE3, RP11-403I13.4, RP3-511B24.5, ULK4P2,
TEX21P, CEACAM20, SFTA3, RP11-382B18.5, CTC-459F4.6, RP11-262H14.11, OR8T1P, AC010731.4, AP002884.2, SCEL, FAM238A, PA2G4P4, SAA4, SFTA2, CTD-2285G11.1, EEF1DP2, RP11-885B4.2, ULK4P1, PARP4P3, RP11-605P22.1, RP11-211N8.3, SMURF2P1, RP11-141C7.5, PRSS51, RP4-614O4.11,
ENO4, OR52H2P, RFPL1, PKD1L3, AC009120.3, DPYS, RP11-343C2.9, WEE2, UGT1A6, TEX12, INHCAP, RP11-690I21.3, LDC1P, RP11-204M4.2, AC007228.8, GLUD1P2, FAM25A, RP11-145E5.5, RP11-848G14.2, RPL23AP51, CH17-478G19.2, RP11-464D20.2, CPHL1P, NUPR2, RBBP4P2,
OR6U2P, KRT13, ACKR5, AC144568.4, AC090958.5, RP11-407P15.1, HCG22, NCOR1P1, AC130709.1, PPP1R2P1, KRT4, DMBT1, ANKRD18DP, GLUD1P6, CCDC179, TAT, OR5BK1P, CTD-2547E10.6, AGAP13P, AC010642.2, ENPP7P4, AC073135.8, CICP6, RP11-402G3.3, TPTE2,
ZBTB32, KCNE2, DFFBP1, RP11-506K19.1, ST3GAL1P1, RP11-193F5.4, RP11-343C2.7, TMED6, RASA4DP, XX-FW81066F1.2, RP11-1221G12.2, RP11-346J10.2, PGBD4P3, C4BPA, PPP1R42, RP3-465N24.5, RP3-369A17.2, LGALS9B, SAA2-SAA4, AC016582.2, RP11-553K23.2, RPS21P4, AC007272.3, NR2E3, RSU1P2,
SMIM2, SUGT1P1, KRT6A, GS1-259H13.13, RNF186, SEPTIN14P19, HCG27, AKR1C8, RP11-404P21.9, TRGV5, MUC22, ANKRD20A9P, CDR1, YWHAEP7, RP11-475I24.9, SAPCD1, PDZK1P1, ACSM5P1, AC213203.1, BP-2171C21.2, RP11-157L3.6, AC005752.10, CYP4F2, RPL23AP74, ZNF839P1,
FAM25BP, MGAM2, SIGLEC22P, MUC5B, GCSHP3, KRT6B, RP11-6L6.2, RP11-213G2.1, XXBAC-BPG181B23.6, CEP164P1, RP11-353N4.5, RP11-69H7.2, PFN1P4, CYP2G1P, MIPEPP3, AP005242.1, LRCOL1, MEI4, BMS1P22, ACMSD, MRPL35P3, BMS1P12, PFN1P6, AC007389.1, LGALS17A,
RP11-346M5.1, ERLEC1P1, RP5-937E21.8, HLA-J, ULK4P3, HSFY2, SRD5A2, CFAP47, CALHM6, BMS1P7, RP11-98L12.2, GJA9, ACOT6, RP11-50E11.2, CH17-385C13.2, AQP2, MKRN3, PTPRVP, ACSM4, RP11-17M15.2, ZBTB45P1, TRDC, NPM1P23, LA16C-60H5.7, RP11-77K12.5,
RPL23AP34, RP11-402G3.5, NYAP2, AC004381.8, RBM8B, CCDC196, TAS2R12P, RP11-551L14.8, KRT5, RPSAP41, TMEM191B, SYNJ2BP-COX16, TRGV4, RP11-686G8.1, PLGLB2, AC025263.3, RP11-795F19.5, GHRL, TPBGL, PPP1R2P10, C3orf85, MS4A15, RNASE7, RP11-55J15.2, TP53TG3D,
NUP210P3, IGKJ2, BMS1P3, PRSS21, C20orf204, YTHDF3, ANTXRLP1, CCDC192, RP11-403I13.9, LINC00674, DNAAF19, AC010547.9, RPL7P42, CFAP99, SUGT1P3, AGAP10P, SPTLC1P1, UGT2B7, AC243587.1, HMGN2P5, HMGB1P35, LRRC37A11P, HNRNPCP2, RP11-1036E20.7, AC018804.6
